# GO0007140 male meiosis

Organism: Homo sapiens
Source: miEAA, miRWalk GO mature

microRNAs (14):
hsa-miR-26b-5p, hsa-miR-192-5p, hsa-miR-186-5p, hsa-miR-151a-3p, hsa-miR-615-3p, hsa-miR-877-3p, hsa-miR-1226-3p, hsa-miR-335-5p, hsa-miR-103a-3p, hsa-miR-16-5p, hsa-miR-24-3p, hsa-miR-484, hsa-miR-215-5p, hsa-miR-296-3p
